# DAPK3 (death associated protein kinase 3)

Organism: Homo sapiens
Source: KEA3, Cheng.KSIN library
Content: kinase-substrate interactions compiled by Cheng and colleagues

Substrates (6):
CDKN1A, MDM2, MYL12B, PPP1R14A, RPL13A, TP53
